Organism: Homo sapiens
Source: GenCC gene-disease validity submissions

Genes (1):
- BSCL2 (BSCL2 lipid droplet biogenesis associated, seipin): strong (autosomal dominant, Labcorp Genetics (formerly Invitae)) PMID:17387721; supportive (autosomal dominant, Orphanet) PMID:14981520; strong (autosomal dominant, PanelApp Australia) PMID:11479539 PMID:14981520

Disease: hereditary spastic paraplegia 17
Identifier: MONDO:0010043
